Gene set: Bone Marrow-L2-CD14 Monocyte
Species: Homo sapiens
Database: Enrichr library Azimuth 2023
Set type: marker genes of a cell type
Resource: https://azimuth.hubmapconsortium.org/

Genes (9):
CDA APOBEC3A CLEC4E RBP7 CD300E C5AR1 MCEMP1 FPR1 CD93
